ZNF782 (zinc finger protein 782)
Homo sapiens, ChEA3 tissue library, innate immunity

Content: genes co-expressed with the factor in samples of this tissue

Co-expressed genes (299):
TRAPPC8, KCNJ13, SP1, SMG1P1, AL109923.1, DDX10P1, SCAF11, NIN, DIAPH2, CEP192, ASXL2, BIRC6, WAPL, UGGT1, RP11-568G11.4, PMS2P3, NIPBL, RP4-800G7.3, PRPF40A, TAOK3, IQGAP2, DOCK11, ROCK1, SP3, EFCAB13,
CNOT1, EDEM3, UBR2, NUFIP2, RP11-34E5.4, ZNF518A, CEP350, INO80, ATP11B, RP11-225N10.3, MYCBP2, PDS5A, ELF1, TAS2R18P, NFATC3, MORC3, MTDH, ACAP2, MON2, AQR, NOTCH2, PDHA1P1, USP34, REST, NBPF10,
RALGAPA2, SETX, INSR, MED23, SRP72, GPBP1L1, RNPC3, TSSK4, RP11-1070B7.3, PRP4K, TRIM33, DICER1, SLC22A15, AL356053.1, RIF1, VPS13C, TRIP12, ATM, INO80D, DOCK5, RP11-477E3.2, RNF169, TPP2, CCDC18, ZFC3H1,
WASHC4, MIS18BP1, TUT7, N4BP2L2, LRRC37A15P, ZNF236, MBNL1, MBP, PIK3C3, PHB1P12, SMARCE1P1, DUXAP9, CASP8AP2, USO1, HECTD1, ZNF37A, STT3B, CEP295, RP11-177N22.2, AL365181.1, KMT2C, RANBP2, TRPM7, CDK13, RP1-315G1.1,
KDM5A, VPS54, CCDC15, GPR79P, MTRNR2L12, CCDC66, RPS17, UTRN, ADAM10, OR7E128P, POLK, CTA-246H3.11, TAS2R13, USP25, TSNAX-DISC1, TAS2R46, DISC1, RALBP1, ATP8A2P2, DNAJC13, ZEB2, ZNF805, TAS2R3, MTRNR2L1, ARFGEF1,
USF3, DCAF13P3, RP11-75A9.3, SETDB2, SMG1, METTL21AP1, ZNF24, AC006116.20, IGSF10, ZNF852, AC092881.1, U2SURP, MED12, INTS6, CICP16, MTATP6P1, CDK12, ZNF808, CPD, RP11-329J18.4, CPSF2, PPP4R3B, ARMH1, SLC5A3, PRKCB,
LGALS8, GAPVD1, NSMAF, EFR3A, KMT2D, SETDB1, EIF2S3, TRPS1, NUP50, DMXL2, ZNF528, IQGAP1, PIAS1, PPP6R3, ANKRD17, TRIP11, CPT1A, FBXL3, BRWD3, HNRNPA1P49, PPIP5K1, SPEN, EFCAB14, BRPF1, TRERF1,
SLC10A7, DPP8, RPS20P31, CEP295NL, MPV17L, ARFGEF2, WASH5P, PRKAA1, RPS6KA3, SLC25A40, CEP85, CEPT1, PCNX1, VAMP7, TAS2R19, PBRM1, ZNF841, STRN, RLIM, SOS2, WDR7, NBEAL1, NEIL3, AMMECR1, GABPA,
MAP3K2, RP11-244H3.4, ADGB, LCORL, FNDC3A, ARIH1, LCOR, MYSM1, SPDYE16, MBD2, TOPORS, CARD8, VPS13A, EIF2A, PDPR, SLC12A6, NBPF26, CDCA4P4, MCTP2, SEPSECS, RICTOR, RP11-210N13.1, RP5-1041C10.3, RBM26, RASSF3,
TMEM260, DENND4C, MARCHF7, RP11-144O23.22, KRR1P1, RPL37, POLR2J3, AFF1, MTND4P32, MTCO1P28, HIPK3, RPL32P3, ARK2N, EIF2S2, HOOK3, FNTAP2, NCOA3, ENOSF1, PIBF1, DOCK2, ZNF800, USP32, RP11-632K20.7, NCOA2, DDI2,
RP11-274B21.2, LRP5L, RP3-522J7.5, CTAGE7P, ITPR2, WAC, OSBPL8, DMXL1, SMG1P3, AL589743.1, RP11-635N19.2, LARP7, TDRD6, SMG1P7, RREB1, PDXDC1, ZC3H11A, EIF3E, TRAPPC11, AP000769.1, DENND4A, RP11-206L10.2, AC003080.4, BNIP2, CR1,
TIGD1, ZNF736, EGLN3P1, TATDN2P2, SLFN11, ATP11A, NBPF14, RP11-173A8.2, QRICH1, RP11-575G13.2, KRT8P46, UHRF2P1, ZBTB33, RP3-521E19.3, NOTCH2NLA, PLCG2, SRCAP, USP15, ZBTB39, CBLL1, RP11-397P13.6, ATR, OR7E94P, CHD9
